MHC class Ib protein binding, via antigen binding groove
Rattus norvegicus, Gene Ontology annotations

Binding to a major histocompatibility complex class Ib molecules via the antigen binding groove.

Identifier: GO:0023030
Parent terms: is a MHC class Ib protein binding; part of MHC class Ib protein complex binding
Aspect: molecular function
Evidence codes: ISO sequence orthology

Genes annotated directly (2):
- Cyrib (CYFIP related Rac1 interactor B): enables, ISO
- Klrd1 (killer cell lectin like receptor D1): enables, ISO
